ZNF432 (zinc finger protein 432)
Homo sapiens, ChEA3, GTEx co-expression library

Content: the 300 genes whose expression follows the factor's most closely across GTEx samples

Co-expressed genes (300):
PLPP5, PGM3, UBA5, ODR4, SLC33A1, TRPV6, ARFIP2, RBPJL, SEC16A, NAT9, SEC61A1, ALG2, CTRB1, RWDD2A, XPNPEP1, FICD, SRPRA, KIRREL2, FBXW12, KLK1, CEL, NAA16, LMF2, VPS54, PDIA2,
SUCO, PRSS1, CTRL, SYCN, PLA2G1B, COG3, TMED11P, CELA3A, GOLGB1, SCTR, MIR200CHG, PNLIPRP1, CPB1, SRPRB, AQP12B, CTRC, ARFGAP3, CELA3B, CYB561, SEL1L, LINC01829, CPA2, BET1L, DPH7, CLPS,
IL22RA1, SERPINI2, CELA2B, LINC01238, RHOXF1P1, C19orf48P, ENKD1, CDRT4, ERP27, NRG4, ZNF140, SETD6, CPA1, PDX1, ATG2B, ARMCX5, IFT20, SPINK1, PRSS3, CELP, SSR4, SEC63, DDX42, AMY2B, UBXN4,
ERO1B, SH3YL1, CELA2A, MNX1-AS2, TTC17, FBXL8, EEF1AKMT3, TRIT1, CFTR, PNLIP, INS, RNF212, HOMER2, CTRB2, FAM174B, DUS1L, ZNF33B, AQP12A, TMEM214, MNX1, PRDX4, GP2, LHFPL5, PRSS16, AGAP5,
FKBP11, MON2, PIKFYVE, UFM1, TECPR1, AP3D1, N4BP2, TMEM39A, QTRT1, MFSD8, PRPF39, GUCA1C, NR5A2, CCDC186, MOGS, ZNF37A, LINC00339, DMAP1, PTF1A, SLC43A1, FAM3B, GOLGA3, BHLHA15, FNDC3A, SGSM3,
COQ4, RPH3AL, CCNT2, KCNK16, SCFD1, ARFGAP1, OR6M1, TNRC6A, ERN1, TMEM97, TMEM51-AS1, ZNF841, SPSB4, GPHA2, TBC1D30, SEC61B, DDX55, PLPP6, GOLGA8B, RUSF1, RFX6, MAP3K21, LTO1, DERL2, SLC30A2,
SHC2, CCNC, GOLGA2, AMY2A, RRBP1, SYVN1, SLC30A8, UBE2R2-AS1, SERP1, ZNF761, BICDL2, SLC38A10, ZNF655, YIPF2, SREK1, NUCB2, GSTO2, HM13, ANKRD62, LARP1B, PPP2R2D, PSEN2, QSOX2, MYBBP1A, P4HB,
RBM25, AGAP6, TMED3, EIF2AK3, ZNF616, ANKHD1, SLC39A5, ZNF706, ICA1, ARHGEF38, ZNF598, CUZD1, PABPN1L, CDK5RAP3, PDCD4, ANAPC2, ZNF662, TMEM147-AS1, SNHG8, GMNN, TMED6, DNMT3B, ELAPOR1, CCNO, TEX11,
TRMU, TC2N, GVQW3, GCAT, CFAP91, SLC38A5, SEC11C, ZNF587, HERPUD1, TDH, GORASP2, PSMD6, KCTD14, EDF1, TIMCC, DDX39B, PYCR1, SLC39A7, OR6T1, RBM26, LGR4, PLEKHH3, HDLBP, SLC16A12, MYO5C,
SLC35E1, ALG5, WDR73, DNAJB9, HID1, ZMYM6, LARP1, PPIL2, EPB41L4B, TPST2, NPHS1, AQP8, LINC01237, ILF3, SND1, SSR2, CXXC1, ZNF782, GCG, ERICH5, CDRT15P3, HPS4, SPCS3, ZNF502, ERLEC1,
SLC4A4, BCAT1, CLPSL2, GNL3, RIC3, AHI1, INTS10, MED23, CFC1, SFPQ, TMED2, CCNL2, FBRSL1, GGA2, ABCA5, UBN2, DPH1, EME2, DAP, YTHDC2, SCAP, PAXIP1-DT, SPAG4, GRB10, SIDT2,
OR10G4, GIGYF1, RASEF, SRP54, ZNF98, AMY1B, GLP1R, MAT2A, PKHD1, ORMDL1, KHDC4, REG1A, PRRC1, CEP95, CRACR2B, ZNF789, CFTR-AS1, INSR, NOL6, MEG9, FSCN2, COG6, ZNF33A, FAAH2, SRSF11
